Factor: Dppa4 (developmental pluripotency associated 4)
Species: Mus musculus
Database: ChIP-Atlas target genes
Method: ChIP-seq peaks within 1 kb of the transcription start site, averaged over public experiments; at most 1,000 genes are listed

Genes ranked by mean peak score (1000):
Sfi1, Tm2d1, Sspn, Gpam, Erdr1x, Patj, Fgfbp3, Asmt, Dux, Cpsf6, Zfp523, Deptor, Slc35e3, Cep78, Rpgrip1l, Fto, Htra4, Gmeb2, Cpsf1, Mysm1, Ccnj, Fut8, B3glct, Ice1, Nup107,
Bfsp1, Mmp15, Trub2, Afg2b, Ube2d1, Wdr4, Rrs1, Pms1, Ormdl1, H2-T7, Slc27a2, Fut2b, Slc2a13, Igsf11, Adcyap1r1, Lrrc47, Atrn, Klhl23, Nlgn2, Tmod2, Tspan12, Bean1, Stk38l, Prickle1, Myo5c,
Sanbr, Tmem267, Pcgf5, Urgcp, Olfm1, Pls1, Nkain2, Mrpl15, Tbc1d30, Ephx4, Ccdc3, Clip4, B4galt6, Actr3b, H2-Q9, H2-Q7, Dscam, Pradc1, Cct7, Grin1, Dact2, Syt12, Dnajc1, Tlcd5, Krtap4-16,
Gm2237, Ca7, Yeats4, P2rx5, Tomm20l, Eif2ak3, Bcl7a, Tmem117, Snx16, Habp4, Pygo1, St6galnac3, Nfia, Pde11a, Lrp11, Pdf, Phf10, Nalcn, Rpn2, Mroh8, Lrp12, Mdm2, Gfra4, Phactr2, Slc16a12,
Slc23a2, Trim44, Slc27a4, Ankrd29, Prdm15, Grtp1, Rnf146, Fam171a1, Mtg1, Mov10l1, Tbc1d2b, Cyrib, Pxk, C2cd4b, Ube2h, Epm2a, Galnt2, Zfp598, Fam174b, Hecw2, Cnnm3, Smad1, Gldc, Pdia5, Ret,
Ksr2, Frmd5, Plpp6, Spata6l, Rbm17, Lhcgr, Dusp26, Stk31, Shroom3, Pkdrej, Fam163a, Otud7a, Zdhhc2, Hsd17b4, Gne, Cnnm1, Sgk3, Rnf187, Fbxw8, Dpysl3, Zfp637, Snx25, Mtmr12, Fh1, Htra3,
Ppm1h, Plcb1, Igdcc3, Hs6st3, Cpm, Panx1, Orc2, Slc44a5, Vsx1, Tor1a, Ppa2, Tmtc1, Tex12, Cpox, Cdc16, Arhgap44, Ablim1, Btbd8, Gfra3, Exoc6, Ark2n, Cdan1, Rab3ip, Krt7, Scand1,
Nptxr, Cnbd2, Amph, Gnmt, Anks1b, Rpap3, Gpr160, E130308A19Rik, Wscd1, Tmem250, Elac1, Lama3, Macrod2, Grsf1, Zc3hav1l, Ica1l, Zdhhc21, Mcat, Ncoa7, Krtap28-13, Tars3, Samd10, Prr23a2, Fgf20, Ror2,
Ermp1, Rab26, Map10, Vegfc, Galnt9, Reep1, Npepl1, Dars2, Gapvd1, Mtln, Sdf4, B3galt6, Chgb, Apcdd1, Mocs3, Dpm1, D930020B18Rik, Slc35g1, Mtss2, Lysmd2, Glrb, 1700067K01Rik, Zfp622, Asnsd1, Asdurf,
Dmxl1, Pnpla8, St3gal6, Sfrp5, Rasgef1a, Pdzd2, Mon2, Snta1, Fnbp1l, Taf4b, Ldlrad3, Zfyve28, Zdhhc3, Exosc7, Wdr53, Itprid2, Fbxo45, Rapgef5, Klhl21, Rundc3b, Tbc1d8, Colgalt2, Slc22a23, Ddx4, Xpo4,
Sptbn2, Glo1, Miga1, Cdyl2, Bdnf, Atp2b3, Whamm, Ercc6l2, Sft2d3, Zbtb7c, Mtarc2, Vps4a, Tent4b, Rmdn3, Slc72a1, Mapk14, Tmem179b, Atmin, Pomgnt2, Dym, 2810459M11Rik, Ctnnd2, Atxn7, Adamts8, Nt5c2,
Mast1, Map6d1, Nubp1, Nadk, Myo1b, Htr7, Tmem74b, Tmcc3, Srsf11, Setdb2, Gm45935, Cab39l, Adam23, Otud1, Dmrt3, Vps13b, Gas2, Fancf, Exosc6, Efnb2, D430041D05Rik, Sema5b, St8sia6, Fgd4, Ptges2,
Dcun1d1, Ahcy, Nbeal1, Macrod1, Cdc25b, Npnt, Scube1, Colgalt1, Tmem132b, Synm, Rab11fip3, Mfsd6, Ccdc66, Camsap3, Kras, Coq2, Smco4, Mgat3, Kcnmb4, Dab2ip, R3hcc1, Thoc7, Dgki, Ckap2, Slc30a9,
Pde1b, Ttpa, Akap7, Rgs7, Kank4, Bbx, Pip5k1b, Marveld2, Nacc2, Dock8, Map7d2, Dusp2, C1galt1, Tafa5, Sbspon, Tmem229b, Mesp2, Map3k5, Lypd6b, Homer2, Strbp, Slc1a1, Itsn2, Hace1, Ankrd40,
Adam22, Tubd1, Rps6kb1, Clock, Vsig10, Mtx2, Chn2, Zmynd19, Zc3h7b, Snx24, Dapk2, Cox18, Agps, H2-T13, Rab11fip1, Notch2, Idua, Dgkq, Smtnl2, Prex2, Neurl1a, Hoxd1, Des, Adpgk, Gars1,
Nup205, Gdf1, Popdc3, Pm20d2, Gpr25, Garem1, Phf21b, Polr1f, Retreg1, Espn, Psmf1, Mrpl21, Ighmbp2, Ttc14, Tmed8, Samd15, Cecr2, Tmem245, Rpe, Pcsk6, Ostm1, Selenot, Prdm5, Tesmin, Rims3,
Gbx2, Slc35b4, Slc68a2, Gpr45, Cdr2, Zswim7, Xxylt1, Ttc19, Slc26a4, Secisbp2l, Kcnh1, C130074G19Rik, Rnf152, Rhot1, Olig3, Prkcz, Mmadhc, Zbtb38, Rad54l2, Brsk2, Tirap, Stimate, Abtb2, Kcnq3, Tm7sf3,
2300009A05Rik, Nipal2, Ptpn13, Kcnk6, Rb1cc1, Mgat4a, Gm5784, Prr23a1, Septin3, Lrp3, Igfbp2, Ankrd44, Sack1f, Neto2, Atg5, Zfp599, Nanos1, Tmpo, H2-Q8, H2-Q6, Arpp19, P3h2, Slc10a4, Stk24, Ralgps2,
Cwh43, Adamts18, Pdzrn3, Csgalnact2, Zbtb41, Rrp1b, Psmc2, Dnajc2, Fndc10, Cracdl, Ninl, Frat1, Ampd3, Usp13, Ccna1, Sox18, Rfk, Vangl1, Pard3, Resf1, Entrep1, Ankrd10, 3110040N11Rik, Spdye4b, Rbak,
Prss12, Garre1, C2cd4a, Zfp119b, Chpt1, Gucy1a2, H2-T27, Rnf225, Klhl42, Tmod3, Sec31b, Rbm47, Gclm, Dazl, Plaat5, Dnajc6, Tnfrsf21, Elovl7, Ccnjl, Ralgapb, Nipal4, Wwc1, Trappc9, Minpp1, Alkal2,
Tmprss12, Prex1, Polg2, Frmd4b, Eng, Wasf3, Slc16a14, Rbm45, Pih1d2, Nkapd1, Ulk2, Sncaip, 2510002D24Rik, Cdh1, Imp3, Ext2, Aplp2, Pced1b, Kcnj12, Amigo2, Tmem65, Lnpk, Ibtk, Galnt1, Nefh,
Fzd9, Fmnl2, Entrep2, Btbd6, Ap1b1, Xylt1, Noc2l, Cmpk2, Jun, Zfp959, Tmem178, Prkar2b, Cep170b, Pkp4, Celsr1, Ccdc148, Zbtb34, Prima1, Kcnk4, Esyt2, Wnt5b, Trim7, N4bp2l1, Mnx1, Amdhd2,
Zcchc7, Xkr5, Wipf1, Slc29a4, Rspo4, Hps3, Depdc7, Zfp978, Fcho2, Acan, Xrn2, Acss2, Tmtc4, Lrrn4, Gsr, Fam78a, Mettl24, Lama1, Zdhhc23, Slc25a15, Sh3gl2, Arhgef7, Ust, Susd1, Mael,
Dock9, Zkscan8, Stap2, Mpnd, Mrpl40, Mcph1, Kdm2a, Hira, Srgap1, Mcrip2, Kat2b, Plekha7, Mboat2, Smoc1, Hsf5, Tgfa, Stum, Ptprj, Plcl2, Pdxp, Slc60a2b, Gpr62, Acot5, Vwa2, Pde8b,
Kiz, Herpud1, Camk2b, Nsfl1c, Mrps35, Ddhd2, B3galt1, Ltbp1, Top6bl, Dennd2a, Dclk2, Uggt2, Mreg, Mcc, Ctdp1, 1700016H13Rik, Twsg1, Stx7, Shprh, Pdrg1, Glt1d1, Acot6, Zbtb44, Ffar4, Rcor2,
Ramp1, Prrt4, Macir, Fbxo39, Npas2, Dus2, Ddx28, Wdr5, Itgb4, Fermt1, Ca2, Tdrd1, Ripor2, Ppp2r5a, Endod1, Tarbp1, Lrrc58, Fam171b, Cd47, Pdpr, Pdik1l, Itch, Runx1t1, Kcng1, Aff2,
Snrpa1, Ptger3, Irak3, Dennd4c, Pakap, Npr2, Dtna, Numa1, Gpr135, Atp8a1, 4933428G20Rik, Sh3bgrl2, Nudt19, Mymx, Lgi3, Htr1d, 1700001O22Rik, Tmem170b, Tsen15, Spint1, Rsph3b, Epc2, Stx16, Pet117, Kat14,
Itgb5, Abr, Syce1, Lonrf2, Tspyl5, Lrig2, Rgs22, Crls1, Zfp407, Pank1, Fam241a, Cfap99, Ptprb, Hhex, Rwdd1, Pdss1, Knop1, Iqck, Greb1l, Edem3, Ttc3, Pigp, Chsy1, Aldh5a1, Xpo6,
Galr3, Ahctf1, Adarb1, Ovol2, Fmnl1, Palld, Cspg4b, Msh4, Prok2, Klhl8, Bod1, Scarb2, Kctd1, Fam43b, Ubr2, Proser2, Cyp2u1, Slc6a7, Reps1, Prrg4, Sowahd, Raph1, Parp12, Bend7, Adcy2,
Plaat3, Gjd3, Wnk2, Syndig1l, Slc22a3, Map3k9, Tlcd3a, Sycp2, Rps6ka2, Rasgef1c, Rae1, Fdx1, Cobll1, Cabp7, Slk, Nr2c2, Carnmt1, Nagpa, Gna12, Col23a1, Ado, Zbed4, Pstpip1, P2rx2, Fjx1,
Bsn, Adamts9, Sms, Psmg2, Ntrk1, Cep76, Pdlim1, Me2, Atp10a, Trp53rkb, Tmem60, Senp5, Rasal2, Phtf2, Ephb6, Slc35f3, Slc35a3, Mrs2, Mixl1, Lrrc10b, Chst5, 2510009E07Rik, Tlk1, Sgsm3, Phtf1,
Gm10406, Epcam, Galnt13, Zfp996, Trappc8, Gltpd2, Faim, Spry1, Speg, Meaf6, Cdc42bpb, Adap1, Rbp4, Lrrc8a, Gsc2, Rhobtb3, Perp, Olfml2a, Adamts20, Sys1, Spns2, Ddx39a, Bhlha9, Plbd1, Sirpa,
Rdh14, Phlpp2, Endog, Tdrd6, Rcbtb2, Med30, Zfp800, Mob4, Cul2, Crim1, Ugt8a, Sh3rf1, Lpcat1, Gnaz, Eml1, Kdf1, Gm42323, Tdrp, Pkd1, Cldn5, Stxbp5, Dtx4, Cd2ap, Adamts17, Ptk2,
Prkd3, Pard3b, Map3k21, F8a, Epb41l3, Begain, Rnmt, Mppe1, Mims1, Adcy9, Tgif2, Kpna1, Ccdc88a, Aard, Syndig1, Rab15, Neo1, Stard7, Pacc1, Or2i1, Dapk1, Ptprn2, Ppp1r14c, Panx2, Necab3,
Map3k4, Hsd11b2, Hnrnph1, Btaf1, Rmdn2, Psip1, Pank2, Gm3500, Tmem215, Reep2, Nek7, Kmt5a, Evl, Gja3, Rras2, Kcns2, Igfbpl1, Fbxo21, Nudt10, Lsm6, Lipt2, Gnb4, Cnih1, Ahr, Tmem181a,
Smo, Rdx, Atp6v1h, Zfp704, Ncoa1, Fhod3, Erbb2, Add2, Trp53rka, Tdrd3, Stxbp6, Rwdd2a, Polg, Pgm3, Lyn, Lipo2, Bmp3, Tmem158, Tet2, Hes3, Fbxo22, Ttll3, Gpt2, Npw, Macroh2a1,
Eefsec, Dennd1b, Uhrf2, Tspan11, Mroh5, Gpr27, Cpe, Rhou, Pld6, Pacs2, Itgav, Enpp1, Ncoa3, Lrp6, Dffb, Cep104, Atp1b1, Pom121l2, Gm3739, Wrnip1, Bik, Bex4, Zfp277, Vav3, She,
Dock4, Cables1, Sprn, Slc49a4, Pitx3, Nup210, Ccny, Zfp251, Oxr1, Galnt3, Fbxl7, Cdk5r1, Syt7, Serpine2, Kcnc3, Rai1, Lpar3, Ints12, Gstcd, Popdc1, Ank1, Ric1, Ogfrl1, Mrps15, Galnt6,
Esco1, Eogt, Zdhhc18, Vdac3, St6galnac5, Ikzf1, Diras2, Sap30l, Cyfip2, 2510039O18Rik, Ryk, Marchf8, Clstn1, Cab39, Agap1, Ttll8, Snph, Misp3, Mettl9, Kcnj4, Flvcr1, Scn1b, Grm6, Cnr1, Ankrd34b,
Terb1, Tanc1, Slc35f1, Rab11fip4, Stk39, Rnf2, Lrfn5, Chrna7, Asap2, Jcad, Nppc, Lonrf1, Kbtbd13, Ehmt1, Chmp7, Calhm6, Ankrd65, Zw10, Shisa6, Phc3, Maneal, Cep250, Asph, Vapa, Scai
